Gene list: FLUPHENAZINE CTD 00005991
Species: Homo sapiens
Database: Enrichr library DSigDB
Set type: genes related to a drug: targets, kinase assay hits, perturbation signatures and literature links
Resource: http://tanlab.ucdenver.edu/DSigDB/DSigDBv1.0/

Genes (23):
AR CBX1 CYP1A2 CYP2A6 CYP2C19 CYP2C9 CYP2D6 CYP2E1 CYP3A4 DRD1 DRD2 EHMT2 HTR2A HTR2C HTR6 HTR7 PRL SLC22A2 STK33 TAC1 TDP1 TP53 USP1
